Organism: Mus musculus
Source: miEAA, miRTarBase mature

microRNAs (5):
mmu-miR-9-5p, mmu-miR-3572-3p, mmu-miR-223-3p, mmu-miR-136-5p, mmu-miR-297a-5p

microRNA set: Fmn1
